# positive regulation of fibroblast proliferation (GO:0048146)

Organism: Homo sapiens
Source: miEAA, GO Annotations indirect mature

microRNAs (943):
hsa-let-7a-5p, hsa-let-7b-5p, hsa-let-7c-3p, hsa-let-7c-5p, hsa-let-7d-5p, hsa-let-7e-5p, hsa-let-7f-5p, hsa-let-7g-5p, hsa-let-7i-5p, hsa-miR-1-3p, hsa-miR-1-5p, hsa-miR-101-3p, hsa-miR-103a-2-5p, hsa-miR-103a-3p, hsa-miR-105-5p, hsa-miR-106a-3p, hsa-miR-106a-5p, hsa-miR-106b-3p, hsa-miR-106b-5p, hsa-miR-107, hsa-miR-10a-3p, hsa-miR-10a-5p, hsa-miR-10b-5p, hsa-miR-1179, hsa-miR-1183,
hsa-miR-1197, hsa-miR-1207-5p, hsa-miR-122-5p, hsa-miR-1228-5p, hsa-miR-1229-3p, hsa-miR-1233-5p, hsa-miR-1236-3p, hsa-miR-1236-5p, hsa-miR-1237-5p, hsa-miR-124-3p, hsa-miR-1248, hsa-miR-125a-3p, hsa-miR-125a-5p, hsa-miR-125b-5p, hsa-miR-126-3p, hsa-miR-126-5p, hsa-miR-1260b, hsa-miR-1266-3p, hsa-miR-1267, hsa-miR-1272, hsa-miR-1273h-5p, hsa-miR-1277-5p, hsa-miR-128-1-5p, hsa-miR-128-3p, hsa-miR-1285-5p,
hsa-miR-1288-3p, hsa-miR-129-1-3p, hsa-miR-129-2-3p, hsa-miR-129-5p, hsa-miR-1293, hsa-miR-1294, hsa-miR-1296-3p, hsa-miR-1298-5p, hsa-miR-1303, hsa-miR-1304-3p, hsa-miR-1304-5p, hsa-miR-1305, hsa-miR-1306-3p, hsa-miR-1307-3p, hsa-miR-130a-3p, hsa-miR-130b-3p, hsa-miR-130b-5p, hsa-miR-132-3p, hsa-miR-1324, hsa-miR-133a-3p, hsa-miR-1343-5p, hsa-miR-135a-3p, hsa-miR-135a-5p, hsa-miR-135b-5p, hsa-miR-137-3p,
hsa-miR-139-3p, hsa-miR-139-5p, hsa-miR-140-3p, hsa-miR-140-5p, hsa-miR-141-3p, hsa-miR-143-3p, hsa-miR-145-5p, hsa-miR-1468-3p, hsa-miR-146a-5p, hsa-miR-146b-3p, hsa-miR-146b-5p, hsa-miR-1471, hsa-miR-147a, hsa-miR-148a-3p, hsa-miR-148a-5p, hsa-miR-148b-3p, hsa-miR-149-3p, hsa-miR-149-5p, hsa-miR-150-5p, hsa-miR-151a-5p, hsa-miR-152-3p, hsa-miR-153-5p, hsa-miR-1537-5p, hsa-miR-154-3p, hsa-miR-154-5p,
hsa-miR-155-3p, hsa-miR-155-5p, hsa-miR-15a-3p, hsa-miR-15a-5p, hsa-miR-15b-5p, hsa-miR-16-2-3p, hsa-miR-16-5p, hsa-miR-17-5p, hsa-miR-181a-5p, hsa-miR-181b-5p, hsa-miR-182-5p, hsa-miR-1825, hsa-miR-1827, hsa-miR-183-3p, hsa-miR-183-5p, hsa-miR-184, hsa-miR-185-5p, hsa-miR-186-3p, hsa-miR-186-5p, hsa-miR-187-5p, hsa-miR-18a-3p, hsa-miR-18b-5p, hsa-miR-1908-5p, hsa-miR-1909-3p, hsa-miR-190a-3p,
hsa-miR-190a-5p, hsa-miR-190b-5p, hsa-miR-191-5p, hsa-miR-1910-3p, hsa-miR-1910-5p, hsa-miR-1911-3p, hsa-miR-192-5p, hsa-miR-193a-3p, hsa-miR-193b-3p, hsa-miR-194-3p, hsa-miR-194-5p, hsa-miR-195-3p, hsa-miR-195-5p, hsa-miR-196a-5p, hsa-miR-196b-5p, hsa-miR-1972, hsa-miR-198, hsa-miR-199a-3p, hsa-miR-199a-5p, hsa-miR-19a-3p, hsa-miR-19b-1-5p, hsa-miR-19b-2-5p, hsa-miR-19b-3p, hsa-miR-200a-3p, hsa-miR-200b-3p,
hsa-miR-200c-3p, hsa-miR-200c-5p, hsa-miR-202-3p, hsa-miR-203a-3p, hsa-miR-203a-5p, hsa-miR-205-5p, hsa-miR-2053, hsa-miR-2054, hsa-miR-206, hsa-miR-208a-3p, hsa-miR-208b-3p, hsa-miR-20a-5p, hsa-miR-20b-3p, hsa-miR-20b-5p, hsa-miR-21-5p, hsa-miR-211-3p, hsa-miR-211-5p, hsa-miR-2115-5p, hsa-miR-2116-3p, hsa-miR-212-3p, hsa-miR-214-3p, hsa-miR-214-5p, hsa-miR-216a-5p, hsa-miR-216b-5p, hsa-miR-218-5p,
hsa-miR-219a-1-3p, hsa-miR-219a-2-3p, hsa-miR-22-3p, hsa-miR-221-3p, hsa-miR-222-3p, hsa-miR-223-3p, hsa-miR-223-5p, hsa-miR-2276-3p, hsa-miR-2277-3p, hsa-miR-2355-5p, hsa-miR-23a-3p, hsa-miR-23b-3p, hsa-miR-24-3p, hsa-miR-2467-3p, hsa-miR-25-3p, hsa-miR-25-5p, hsa-miR-2682-5p, hsa-miR-26a-5p, hsa-miR-26b-5p, hsa-miR-27a-3p, hsa-miR-28-3p, hsa-miR-28-5p, hsa-miR-297, hsa-miR-298, hsa-miR-299-3p,
hsa-miR-299-5p, hsa-miR-29a-3p, hsa-miR-29b-3p, hsa-miR-29c-3p, hsa-miR-300, hsa-miR-301a-3p, hsa-miR-301a-5p, hsa-miR-301b-3p, hsa-miR-301b-5p, hsa-miR-302a-3p, hsa-miR-302a-5p, hsa-miR-302b-3p, hsa-miR-302b-5p, hsa-miR-302c-3p, hsa-miR-302c-5p, hsa-miR-302d-3p, hsa-miR-302d-5p, hsa-miR-302e, hsa-miR-302f, hsa-miR-3065-5p, hsa-miR-30a-3p, hsa-miR-30a-5p, hsa-miR-30b-3p, hsa-miR-30c-1-3p, hsa-miR-30c-2-3p,
hsa-miR-30c-5p, hsa-miR-30d-3p, hsa-miR-30d-5p, hsa-miR-30e-3p, hsa-miR-30e-5p, hsa-miR-3119, hsa-miR-3120-3p, hsa-miR-3120-5p, hsa-miR-3122, hsa-miR-3125, hsa-miR-3130-5p, hsa-miR-3133, hsa-miR-3135b, hsa-miR-3136-5p, hsa-miR-3137, hsa-miR-3138, hsa-miR-3139, hsa-miR-3143, hsa-miR-3150a-3p, hsa-miR-3150b-3p, hsa-miR-3152-3p, hsa-miR-3153, hsa-miR-3157-5p, hsa-miR-3158-5p, hsa-miR-3159,
hsa-miR-3160-3p, hsa-miR-3169, hsa-miR-3170, hsa-miR-3175, hsa-miR-3179, hsa-miR-3180, hsa-miR-3180-3p, hsa-miR-3190-5p, hsa-miR-3194-3p, hsa-miR-3196, hsa-miR-3197, hsa-miR-3202, hsa-miR-320a-3p, hsa-miR-320b, hsa-miR-323a-3p, hsa-miR-323a-5p, hsa-miR-324-3p, hsa-miR-328-5p, hsa-miR-329-3p, hsa-miR-330-3p, hsa-miR-331-3p, hsa-miR-335-5p, hsa-miR-338-3p, hsa-miR-338-5p, hsa-miR-339-5p,
hsa-miR-33a-3p, hsa-miR-33a-5p, hsa-miR-33b-5p, hsa-miR-340-5p, hsa-miR-342-3p, hsa-miR-345-5p, hsa-miR-34a-3p, hsa-miR-34a-5p, hsa-miR-34b-3p, hsa-miR-34b-5p, hsa-miR-34c-5p, hsa-miR-3606-3p, hsa-miR-3612, hsa-miR-3613-3p, hsa-miR-3613-5p, hsa-miR-3616-3p, hsa-miR-3617-5p, hsa-miR-3619-5p, hsa-miR-362-3p, hsa-miR-3622b-5p, hsa-miR-363-3p, hsa-miR-363-5p, hsa-miR-3652, hsa-miR-3659, hsa-miR-365a-3p,
hsa-miR-365b-3p, hsa-miR-3663-3p, hsa-miR-3664-3p, hsa-miR-3664-5p, hsa-miR-3665, hsa-miR-3666, hsa-miR-3668, hsa-miR-367-5p, hsa-miR-3671, hsa-miR-3672, hsa-miR-3678-3p, hsa-miR-3685, hsa-miR-3688-5p, hsa-miR-3689a-3p, hsa-miR-3689b-3p, hsa-miR-3689c, hsa-miR-3689d, hsa-miR-3691-3p, hsa-miR-370-3p, hsa-miR-3714, hsa-miR-371a-3p, hsa-miR-371a-5p, hsa-miR-371b-5p, hsa-miR-372-3p, hsa-miR-372-5p,
hsa-miR-373-3p, hsa-miR-373-5p, hsa-miR-374a-5p, hsa-miR-374b-3p, hsa-miR-375-3p, hsa-miR-376c-3p, hsa-miR-377-5p, hsa-miR-378a-3p, hsa-miR-378a-5p, hsa-miR-379-3p, hsa-miR-380-3p, hsa-miR-384, hsa-miR-3910, hsa-miR-3911, hsa-miR-3913-5p, hsa-miR-3915, hsa-miR-3916, hsa-miR-3919, hsa-miR-3922-5p, hsa-miR-3923, hsa-miR-3924, hsa-miR-3927-3p, hsa-miR-3928-3p, hsa-miR-3929, hsa-miR-3934-5p,
hsa-miR-3937, hsa-miR-3941, hsa-miR-3942-5p, hsa-miR-3973, hsa-miR-3977, hsa-miR-411-3p, hsa-miR-421, hsa-miR-423-3p, hsa-miR-423-5p, hsa-miR-424-5p, hsa-miR-4254, hsa-miR-4256, hsa-miR-4257, hsa-miR-4260, hsa-miR-4265, hsa-miR-4267, hsa-miR-4268, hsa-miR-4273, hsa-miR-4275, hsa-miR-4281, hsa-miR-4282, hsa-miR-4283, hsa-miR-4284, hsa-miR-4289, hsa-miR-429,
hsa-miR-4290, hsa-miR-4291, hsa-miR-4295, hsa-miR-4296, hsa-miR-4307, hsa-miR-431-5p, hsa-miR-4310, hsa-miR-4316, hsa-miR-4322, hsa-miR-4326, hsa-miR-4329, hsa-miR-4418, hsa-miR-4421, hsa-miR-4423-5p, hsa-miR-4426, hsa-miR-4427, hsa-miR-4430, hsa-miR-4432, hsa-miR-4433b-3p, hsa-miR-4434, hsa-miR-4435, hsa-miR-4436a, hsa-miR-4436b-3p, hsa-miR-4437, hsa-miR-4439,
hsa-miR-4446-3p, hsa-miR-4447, hsa-miR-4451, hsa-miR-4452, hsa-miR-4455, hsa-miR-4458, hsa-miR-4471, hsa-miR-4472, hsa-miR-4474-5p, hsa-miR-4478, hsa-miR-4482-5p, hsa-miR-4483, hsa-miR-4487, hsa-miR-4488, hsa-miR-4491, hsa-miR-4495, hsa-miR-449a, hsa-miR-449b-3p, hsa-miR-449b-5p, hsa-miR-449c-5p, hsa-miR-4500, hsa-miR-4504, hsa-miR-4505, hsa-miR-450a-1-3p, hsa-miR-450a-2-3p,
hsa-miR-4510, hsa-miR-4513, hsa-miR-4516, hsa-miR-451a, hsa-miR-452-5p, hsa-miR-4522, hsa-miR-4524a-5p, hsa-miR-4524b-5p, hsa-miR-4527, hsa-miR-4528, hsa-miR-4531, hsa-miR-4533, hsa-miR-4534, hsa-miR-4537, hsa-miR-454-3p, hsa-miR-454-5p, hsa-miR-455-3p, hsa-miR-4632-5p, hsa-miR-4633-3p, hsa-miR-4635, hsa-miR-4637, hsa-miR-4638-5p, hsa-miR-4640-5p, hsa-miR-4642, hsa-miR-4643,
hsa-miR-4645-5p, hsa-miR-4647, hsa-miR-4648, hsa-miR-4649-3p, hsa-miR-4650-3p, hsa-miR-4654, hsa-miR-4657, hsa-miR-4658, hsa-miR-4659a-3p, hsa-miR-4659b-3p, hsa-miR-4662a-3p, hsa-miR-4662b, hsa-miR-4666a-3p, hsa-miR-4668-5p, hsa-miR-4673, hsa-miR-4674, hsa-miR-4677-3p, hsa-miR-4680-3p, hsa-miR-4681, hsa-miR-4682, hsa-miR-4684-5p, hsa-miR-4685-5p, hsa-miR-4687-5p, hsa-miR-4689, hsa-miR-4690-3p,
hsa-miR-4691-3p, hsa-miR-4691-5p, hsa-miR-4693-3p, hsa-miR-4695-3p, hsa-miR-4697-5p, hsa-miR-4699-3p, hsa-miR-4700-3p, hsa-miR-4703-5p, hsa-miR-4704-3p, hsa-miR-4709-3p, hsa-miR-4711-3p, hsa-miR-4713-5p, hsa-miR-4714-5p, hsa-miR-4715-5p, hsa-miR-4716-3p, hsa-miR-4717-3p, hsa-miR-4717-5p, hsa-miR-4718, hsa-miR-4719, hsa-miR-4721, hsa-miR-4724-5p, hsa-miR-4726-5p, hsa-miR-4728-5p, hsa-miR-4731-5p, hsa-miR-4732-3p,
hsa-miR-4732-5p, hsa-miR-4735-5p, hsa-miR-4747-5p, hsa-miR-4750-3p, hsa-miR-4753-3p, hsa-miR-4753-5p, hsa-miR-4761-5p, hsa-miR-4762-3p, hsa-miR-4762-5p, hsa-miR-4763-3p, hsa-miR-4768-5p, hsa-miR-4769-5p, hsa-miR-4770, hsa-miR-4772-3p, hsa-miR-4773, hsa-miR-4778-3p, hsa-miR-4784, hsa-miR-4786-5p, hsa-miR-4793-5p, hsa-miR-4797-5p, hsa-miR-483-3p, hsa-miR-483-5p, hsa-miR-484, hsa-miR-485-5p, hsa-miR-486-3p,
hsa-miR-486-5p, hsa-miR-487b-3p, hsa-miR-488-3p, hsa-miR-491-3p, hsa-miR-491-5p, hsa-miR-493-5p, hsa-miR-494-3p, hsa-miR-495-3p, hsa-miR-497-5p, hsa-miR-498-5p, hsa-miR-4999-5p, hsa-miR-499a-5p, hsa-miR-5000-3p, hsa-miR-5002-3p, hsa-miR-5008-5p, hsa-miR-500b-3p, hsa-miR-501-3p, hsa-miR-5011-5p, hsa-miR-502-3p, hsa-miR-503-5p, hsa-miR-504-3p, hsa-miR-504-5p, hsa-miR-505-3p, hsa-miR-505-5p, hsa-miR-506-3p,
hsa-miR-506-5p, hsa-miR-5088-3p, hsa-miR-509-3-5p, hsa-miR-509-5p, hsa-miR-5091, hsa-miR-512-5p, hsa-miR-513a-3p, hsa-miR-513b-3p, hsa-miR-513c-3p, hsa-miR-513c-5p, hsa-miR-514a-3p, hsa-miR-514b-3p, hsa-miR-514b-5p, hsa-miR-515-3p, hsa-miR-516a-3p, hsa-miR-516a-5p, hsa-miR-5187-3p, hsa-miR-5189-3p, hsa-miR-5195-3p, hsa-miR-5196-3p, hsa-miR-5196-5p, hsa-miR-5197-5p, hsa-miR-519a-3p, hsa-miR-519b-3p, hsa-miR-519c-3p,
hsa-miR-519d-3p, hsa-miR-519e-3p, hsa-miR-520a-3p, hsa-miR-520b-3p, hsa-miR-520c-3p, hsa-miR-520d-3p, hsa-miR-520e-3p, hsa-miR-520f-5p, hsa-miR-520h, hsa-miR-526b-3p, hsa-miR-526b-5p, hsa-miR-532-3p, hsa-miR-539-5p, hsa-miR-541-5p, hsa-miR-542-3p, hsa-miR-544a, hsa-miR-544b, hsa-miR-545-3p, hsa-miR-548a-3p, hsa-miR-548a-5p, hsa-miR-548ab, hsa-miR-548ad-5p, hsa-miR-548ae-3p, hsa-miR-548ae-5p, hsa-miR-548ah-3p,
hsa-miR-548aj-3p, hsa-miR-548aj-5p, hsa-miR-548ak, hsa-miR-548am-3p, hsa-miR-548am-5p, hsa-miR-548ap-5p, hsa-miR-548aq-3p, hsa-miR-548aq-5p, hsa-miR-548ar-3p, hsa-miR-548ar-5p, hsa-miR-548as-5p, hsa-miR-548au-3p, hsa-miR-548au-5p, hsa-miR-548av-5p, hsa-miR-548aw, hsa-miR-548ay-5p, hsa-miR-548az-3p, hsa-miR-548az-5p, hsa-miR-548b-5p, hsa-miR-548bb-5p, hsa-miR-548c-3p, hsa-miR-548c-5p, hsa-miR-548d-5p, hsa-miR-548e-3p, hsa-miR-548f-3p,
hsa-miR-548f-5p, hsa-miR-548g-3p, hsa-miR-548g-5p, hsa-miR-548h-5p, hsa-miR-548i, hsa-miR-548j-3p, hsa-miR-548j-5p, hsa-miR-548k, hsa-miR-548m, hsa-miR-548n, hsa-miR-548o-5p, hsa-miR-548t-5p, hsa-miR-548v, hsa-miR-548w, hsa-miR-548x-3p, hsa-miR-548x-5p, hsa-miR-548y, hsa-miR-551b-5p, hsa-miR-5571-5p, hsa-miR-5572, hsa-miR-558, hsa-miR-5582-3p, hsa-miR-5584-5p, hsa-miR-5587-5p, hsa-miR-559,
hsa-miR-561-3p, hsa-miR-561-5p, hsa-miR-567, hsa-miR-5680, hsa-miR-5681a, hsa-miR-5682, hsa-miR-5685, hsa-miR-569, hsa-miR-5691, hsa-miR-5699-3p, hsa-miR-5699-5p, hsa-miR-570-3p, hsa-miR-5703, hsa-miR-571, hsa-miR-572, hsa-miR-5739, hsa-miR-574-5p, hsa-miR-576-5p, hsa-miR-578, hsa-miR-5787, hsa-miR-580-5p, hsa-miR-581, hsa-miR-582-5p, hsa-miR-583, hsa-miR-586,
hsa-miR-589-3p, hsa-miR-593-3p, hsa-miR-599, hsa-miR-603, hsa-miR-607, hsa-miR-6072, hsa-miR-6074, hsa-miR-6079, hsa-miR-6083, hsa-miR-6086, hsa-miR-6088, hsa-miR-6089, hsa-miR-6124, hsa-miR-613, hsa-miR-6132, hsa-miR-6134, hsa-miR-615-3p, hsa-miR-615-5p, hsa-miR-616-3p, hsa-miR-616-5p, hsa-miR-618, hsa-miR-619-3p, hsa-miR-621, hsa-miR-622, hsa-miR-624-3p,
hsa-miR-624-5p, hsa-miR-625-5p, hsa-miR-628-5p, hsa-miR-629-3p, hsa-miR-630, hsa-miR-633, hsa-miR-637, hsa-miR-639, hsa-miR-640, hsa-miR-641, hsa-miR-642a-3p, hsa-miR-642a-5p, hsa-miR-642b-3p, hsa-miR-644a, hsa-miR-645, hsa-miR-646, hsa-miR-6499-3p, hsa-miR-650, hsa-miR-6500-5p, hsa-miR-6501-3p, hsa-miR-6501-5p, hsa-miR-6503-5p, hsa-miR-6504-3p, hsa-miR-6507-3p, hsa-miR-6508-3p,
hsa-miR-6508-5p, hsa-miR-6510-3p, hsa-miR-6511a-5p, hsa-miR-6513-5p, hsa-miR-6514-3p, hsa-miR-6515-3p, hsa-miR-6516-5p, hsa-miR-654-3p, hsa-miR-655-5p, hsa-miR-656-3p, hsa-miR-657, hsa-miR-659-3p, hsa-miR-663a, hsa-miR-665, hsa-miR-670-3p, hsa-miR-6715b-3p, hsa-miR-6716-3p, hsa-miR-6721-5p, hsa-miR-6722-3p, hsa-miR-6730-5p, hsa-miR-6732-3p, hsa-miR-6732-5p, hsa-miR-6733-5p, hsa-miR-6735-5p, hsa-miR-6737-5p,
hsa-miR-6739-3p, hsa-miR-6739-5p, hsa-miR-6740-5p, hsa-miR-6741-3p, hsa-miR-6745, hsa-miR-6746-5p, hsa-miR-6749-3p, hsa-miR-6749-5p, hsa-miR-6750-5p, hsa-miR-6751-5p, hsa-miR-6752-3p, hsa-miR-6752-5p, hsa-miR-6753-3p, hsa-miR-6753-5p, hsa-miR-6756-3p, hsa-miR-6757-3p, hsa-miR-6758-5p, hsa-miR-6759-3p, hsa-miR-6759-5p, hsa-miR-6761-5p, hsa-miR-6763-5p, hsa-miR-6765-3p, hsa-miR-6765-5p, hsa-miR-6771-3p, hsa-miR-6778-5p,
hsa-miR-6779-3p, hsa-miR-6779-5p, hsa-miR-6780a-5p, hsa-miR-6782-3p, hsa-miR-6785-5p, hsa-miR-6787-5p, hsa-miR-6788-5p, hsa-miR-6790-3p, hsa-miR-6790-5p, hsa-miR-6792-3p, hsa-miR-6794-5p, hsa-miR-6795-5p, hsa-miR-6796-5p, hsa-miR-6798-5p, hsa-miR-6799-5p, hsa-miR-6801-5p, hsa-miR-6802-5p, hsa-miR-6803-3p, hsa-miR-6803-5p, hsa-miR-6804-3p, hsa-miR-6805-3p, hsa-miR-6805-5p, hsa-miR-6808-5p, hsa-miR-6809-3p, hsa-miR-6811-3p,
hsa-miR-6812-5p, hsa-miR-6815-5p, hsa-miR-6816-5p, hsa-miR-6817-3p, hsa-miR-6818-3p, hsa-miR-6818-5p, hsa-miR-6819-5p, hsa-miR-6821-3p, hsa-miR-6822-5p, hsa-miR-6825-5p, hsa-miR-6826-3p, hsa-miR-6827-5p, hsa-miR-6828-3p, hsa-miR-6829-5p, hsa-miR-6831-5p, hsa-miR-6832-5p, hsa-miR-6833-3p, hsa-miR-6835-5p, hsa-miR-6836-5p, hsa-miR-6837-5p, hsa-miR-6838-5p, hsa-miR-6840-3p, hsa-miR-6841-5p, hsa-miR-6842-5p, hsa-miR-6844,
hsa-miR-6846-5p, hsa-miR-6847-3p, hsa-miR-6847-5p, hsa-miR-6848-5p, hsa-miR-6849-3p, hsa-miR-6851-5p, hsa-miR-6854-5p, hsa-miR-6855-3p, hsa-miR-6855-5p, hsa-miR-6856-5p, hsa-miR-6857-3p, hsa-miR-6858-5p, hsa-miR-6859-5p, hsa-miR-6864-3p, hsa-miR-6865-5p, hsa-miR-6867-3p, hsa-miR-6867-5p, hsa-miR-6868-5p, hsa-miR-6870-3p, hsa-miR-6871-3p, hsa-miR-6873-3p, hsa-miR-6873-5p, hsa-miR-6874-5p, hsa-miR-6878-3p, hsa-miR-6879-5p,
hsa-miR-6880-5p, hsa-miR-6882-3p, hsa-miR-6883-3p, hsa-miR-6883-5p, hsa-miR-6884-5p, hsa-miR-6885-3p, hsa-miR-6885-5p, hsa-miR-6886-3p, hsa-miR-6887-3p, hsa-miR-6887-5p, hsa-miR-6888-3p, hsa-miR-6891-3p, hsa-miR-6893-3p, hsa-miR-6893-5p, hsa-miR-6894-5p, hsa-miR-6895-3p, hsa-miR-6895-5p, hsa-miR-7-5p, hsa-miR-708-5p, hsa-miR-7106-5p, hsa-miR-7107-3p, hsa-miR-7109-5p, hsa-miR-711, hsa-miR-7110-3p, hsa-miR-7110-5p,
hsa-miR-7113-5p, hsa-miR-7151-3p, hsa-miR-7152-5p, hsa-miR-7154-3p, hsa-miR-7156-5p, hsa-miR-7157-5p, hsa-miR-7159-5p, hsa-miR-7160-5p, hsa-miR-7162-3p, hsa-miR-744-3p, hsa-miR-744-5p, hsa-miR-759, hsa-miR-761, hsa-miR-764, hsa-miR-765, hsa-miR-766-3p, hsa-miR-766-5p, hsa-miR-767-3p, hsa-miR-767-5p, hsa-miR-769-5p, hsa-miR-7704, hsa-miR-7843-5p, hsa-miR-7845-5p, hsa-miR-7847-3p, hsa-miR-7849-3p,
hsa-miR-7853-5p, hsa-miR-7855-5p, hsa-miR-7974, hsa-miR-7976, hsa-miR-7977, hsa-miR-8054, hsa-miR-8059, hsa-miR-8064, hsa-miR-8065, hsa-miR-8066, hsa-miR-8067, hsa-miR-8074, hsa-miR-8075, hsa-miR-8078, hsa-miR-8082, hsa-miR-8485, hsa-miR-873-3p, hsa-miR-873-5p, hsa-miR-874-5p, hsa-miR-885-3p, hsa-miR-887-5p, hsa-miR-888-5p, hsa-miR-889-5p, hsa-miR-891a-3p, hsa-miR-892b,
hsa-miR-892c-5p, hsa-miR-9-3p, hsa-miR-922, hsa-miR-92a-1-5p, hsa-miR-92a-2-5p, hsa-miR-92a-3p, hsa-miR-92b-3p, hsa-miR-93-3p, hsa-miR-93-5p, hsa-miR-938, hsa-miR-939-5p, hsa-miR-940, hsa-miR-942-5p, hsa-miR-943, hsa-miR-95-3p, hsa-miR-9500, hsa-miR-96-5p, hsa-miR-98-5p
